# chemorepulsion of axon

Organism: Macaca mulatta
Source: Gene Ontology annotations
Aspect: biological process
Evidence codes: IEA electronic annotation

The process in which a neuron growth cone is directed to a specific target site in response to a repulsive chemical cue.

Genes annotated directly (2):
- NTN1 (netrin 1): involved in, IEA
- UNC5C (unc-5 netrin receptor C): involved in, IEA

Further genes annotated to more specific terms (1):
- WNT5A (Wnt family member 5A)

Identifier: GO:0061643
Parent terms: is a negative chemotaxis; part of axon guidance; part of cellular response to chemical stimulus
Child terms with annotated genes: chemorepulsion of dopaminergic neuron axon (1)
